# positive regulation of metaphase/anaphase transition of cell cycle (GO:1902101)

Organism: Drosophila melanogaster
Source: FlyEnrichr library GO Biological Process 2018
Set type: genes annotated to a Gene Ontology biological process

Genes (9):
- APC4 (Anaphase Promoting Complex subunit 4)
- lmgA (lemming A)
- Invadolysin (invadolysin)
- sgg (shaggy)
- Cdc23 (Cell division cycle 23)
- APC7 (Anaphase Promoting Complex subunit 7)
- Cdc16 (Cell division cycle 16)
- vih (vihar)
- ida (imaginal discs arrested)
